Set: H3K4me2_H1 (part 3 of 3)
Species: Homo sapiens
Database: Harmonizome dataset Roadmap Epigenomics Histone Modification Site Profiles
Set type: histone modification site profile
Association: gene-histone modification site profile associations by modification of histone near gene in cell or tissue
Measurement: histone DNA-binding by ChIP-seq

Genes, continued:
RAD1, CARD19, HMSD, FBXO11, NGF, EIF2B3, MRPL33, FCHSD2, FAM161B, MORN2, ERC2-IT1, ENPP4, PFAS, NFRKB, ATG101, DOLK, CLTB, AMACR, DUS1L, MIR3652, GFRA3, SPDYA, LOC392232, SZT2, ADAMTS10,
WFS1, RAD51AP2, RASL10A, YME1L1, ZNF585A, PITRM1, GTPBP8, CIZ1, SCO1, DBI, MRM2, SLIT2, TATDN3, CTNND2, IBTK, TIMM17B, NGLY1, ZBTB43, CPLX1, FBXL9P, MTFR1, ARHGEF16, IRAK1, BLZF1, NCCRP1,
CHEK2, DNAJA1, LOC100630923, PRP4K, ST7-AS1, C14orf132, ZNF23, NUP160, IL17C, SNX10, SLC46A3, TMPRSS12, ATP6V1D, LAMTOR4, MAP6, TTC33, GRPEL1, ZNF214, CLPX, ZNF280A, NT5DC3, MAP3K15, NPY2R, STPG2, KCNK13,
KRT222, DESI1, OSGEPL1, TAPT1, ISY1, C16orf95, TAC1, RWDD3, TIGD7, MFSD11, MARCHF6, MOBP, SYN2, SDF2, KLHL22, NUDT22, HIRA, RBP1, ARHGAP10, IL1RAP, BAG4, OSBPL6, ANKHD1, XPO6, C1orf159,
EVI5L, ZNF106, ECT2L, FREM2, PGM5P2, TIMM29, NOAZFP, LRRC49, CDC123, PPP2R2C, ORAI2, ZNF835, NUDT17, QTRT2, UQCC3, BTBD8, ATP6V1H, MYOM3, EPHX4, GPR3, CISD3, CYP27C1, FGF12, CXCL5, PLAG1,
LVRN, WDR17, CCDC191, ZSCAN31, MPHOSPH6, DNAAF4-CCPG1, AIMP2, ALDOC, QNG1, MED20, NMUR1, C1GALT1C1, CYB561D2, XBP1, SMYD5, DLAT, DCAF1, CHFR, ING3, WDR91, MRPS30, LOC100379224, APOLD1, TP53BP1, HSF1,
MOGAT1, KCNK3, PEX11G, SMC6, ZFP3, AQP11, NFATC2, LGALS12, VAV2, RNU6ATAC, FAM241A, ANKFY1, ZNF295-AS1, SAYSD1, ADAT2, PRX, ZNF17, XPO4, MSX2, USP48, BCAP29, CFTR, MKKS, SERPINA5, PLCL1,
PCSK4, SPEF2, SLC35F3, TRAIP, AHDC1, TPRKB, GTF3C5, ANK1, HP1BP3, ERCC8, SPG21, C19orf73, TRIM15, WDFY3-AS2, SERHL2, GPATCH1, PON3, DCAF5, TOR4A, DPH3, GABPB1-IT1, BNIPL, CD40, CHRAC1, DCHS1,
SLC22A20P, RECQL5, VEGFA, TROAP, MEOX1, ADAMTS16, UBE2E2, ADAMTSL4, SPMIP3, PMM1, CSTPP1, HSPA4, RNFT1, SVOP, PAQR9, ALG12, MAGI2, DEMA1, POMC, ODAD2, ASXL3, GNS, C19orf33, SPTBN1, SNTG1,
LOC155060, ACSM3, TUBD1, DNAAF11, SLC1A1, DGKQ, LRFN4, PGAM5, VASH1, CCDC83, PSMG2, KL, HLF, PAOX, COL4A1, POLRMT, SRRM4, MCIDAS, RPPH1, LRRC8E, PCK2, PDCD5, PDCD11, KLHL26, NPFFR2,
RTN4RL1, RNF141, WNT10A, WWC2, ATF6B, MOCOS, ZNF568, PPP2R5C, DNAJC27-AS1, DBT, OPLAH, ATG4D, CLDN3, RTL8A, ZFAND2B, MT1H, LOC375196, CALB2, ABCC4, TBL3, NKAPD1, RPL23AP7, HAUS8, SHQ1, KLF12,
ANKRD40, CYB5R5, TBC1D7, PYGO2, ZNF514, CX3CL1, SCUBE1, MIR564, LOC100130238, PRKCH, ANKRA2, PHF19, KCNN2, MNX1, ANKRD36BP2, MGMT, TMEM132C, UBR7, MMP24, H2BP1, PSORS1C2, CLASP1, BGN, BMP8B, TXNRD1,
NBPF3, MAPKAPK3, HSD52, BIRC2, TMEM45B, ABCC6P2, IFNAR1, FSBP, LNX1, HEXIM1, CPSF4, ERBB2, RAD54L, MAP3K12, LPAR3, HSPA7, PTPMT1, NDUFA10, CTSA, TRPA1, PRMT5, SORCS3, APOOL, BSDC1, RCOR3,
CEND1, SLC9A2, ICA1L, GEMIN6, SPAG17, SHPK, MCTS1, DRC9, ZNF44, PKD2L2, ARHGAP11B, KLK8, ACSS1, RFT1, TTC8, RBM34, ZNF784, LOC202181, COPS8, NEDD4, UFL1, COL9A3, GMCL1, DMKN, APTX,
VCF2, PPARGC1A, ECEL1, ZNG1C, CPT1A, LYAR, RAB9B, DRG2, LTBR, MSRB3, GTSE1-DT, TTLL12, TAMM41, SNX24, METTL6, ZBTB26, RIIAD1, IFT27, LOC100129518, ESX1, HOTTIP, CCDC85A, GLRA2, CCDC178, NUDT12,
MYCBP, MIR3178, PAK6-AS1, DPY19L2, MIR199B, PTER, SOX5, PUDP, C1QTNF1, ZBED10P, DAW1, KCNMB4, CSTF1, ZNF785, ZNF250, PLXNA3, MIR4783, SNRNP200, CYTH3, DLG5, FAM53A, TMEM9B, PRPF4, SNCB, RBM24,
NR3C2, CNFN, SOWAHC, ZSCAN22, ARL8A, KCTD9, BEND5, DNAI7, H2BC17, SCAMP2, CHMP1B, UEVLD, CARD10, TSPYL5, ZBTB20, COL4A3, HSPA6, ITFG1, TOLLIP, MIR638, UBL7, ZNF501, GRM8, CDKN2D, CHTF18,
FAM241B, HOOK3, DEDD, CDADC1, R3HCC1, TBC1D14, MAP6D1, MAPK9, RASSF7, POLR1H, LOC100505622, BDNF-AS, ARMC3, DOC2B, CHCHD4, ATXN7L1, HPGD, RGCC, GJA4, SH2D4A, SPA17, DRAM2, SERGEF, ASIC2, ABTB1,
EEF1DP3, NAA38, ARL6IP1, TFB1M, NODAL, CDH7, CIDEA, ABCD3, ACO1, VPS35L, POU2AF3, KHDRBS3, SLC5A8, ZNF701, NTHL1, TNRC6B, TLR2, PSTPIP2, FHIP2B, KBTBD11, ZNF791, AGK, C10orf67, GUSBP5, SOD2,
FGD3, ASPG, ARHGDIG, TRIM11, TIFA, C1orf74, BRD3, IRF9, SLAIN1, ASAH2B, CAAP1, CSMD2, PLPP4, ZNF345, ZNF491, ZNF790, EFHD1, SSNA1, DVL3, PRELID2, AKAP10, ABI3, KLHL33, ZNF114, WDR7,
BLVRA, HIGD2A, ADPRH, ADAMTSL5, SPP1, SURF2, SPIRE1, LRIF1, ART5, PRIMA1, GTF2F1, ZSWIM2, GANC, SEMA5B, GH2, GNG3, PRICKLE3, ARL1, LOC646762, N4BP2L2, POLD2, PEMT, DNASE1L1, FAM91A1, BTAF1,
FASTKD2, ACVR1C, AGO4, FCHO2, CIAO2B, SELENOO, CASKIN2, NDUFAF3, RAD51D, CLIP4, EIF2B5, GRIP1, SERP1, C21orf91, AADAT, AGO3, CDKAL1, SPATA2, GABRB3, KLC4, GBX1, NTS, TCIM, GAK, REL,
KCNT2, TAFA4, LINC00092, KCTD5, MTA2, ERCC3, GCDH, CES1, GUCY1A2, LDHC, TSPAN33, TPGS2, C4orf46, GABRA2, FAF2, DCLRE1A, ZNF674, SPAG7, XK, PTH2R, ECHS1, RBM43, INPP5J, NOP53, SENP1,
ARMCX6, QTGAL, RECQL, ELAVL4, RNF19A, CSRNP3, CA7, MED26, NTMT2, PSMD3, ALDH1L1, RUSC2, ENOX1, ECEL1P2, LANCL1, GSTM5, PON2, TSEN34, BTN1A1, HMCN1, C19orf44, SLC48A1, MIR4277, TK1, SLC18B1,
CHST2, CMPK1, PDZD11, HAX1, OGFOD3, LINGO3, PAFAH2, FAAP100, TUBB4B, TEX30, PLA2G15, MCPH1, ZFPM2, SNORD50A, SEMG1, CCZ1B, FAM3B, TMEM170B, PRELID3A, CEP44, INAFM1, EXOSC3, SCML1, CHD8, EIF1AD,
TMEM216, ASXL1, ZNF26, RAET1L, MYOM2, TAF2, ENHO, RIPK3, CACFD1, AP5M1, TGM2, SNORD49A, TPGS1, CTDSPL, CR2, KCTD18, TMEM240, PDE1B, CENATAC, CFAP47, RPS21, CTDSPL2, TTLL13, ZNF804B, MIR933,
CCDC169-SOHLH2, AKAP5, GABRG1, KIF26B, CHCHD2, OAZ3, CCDC157, SMC2, FBXO4, SPINK2, NPFFR1, CCN1, TEKTL1, CELF6, TEN1-CDK3, ENTREP2, NUDT8, DDX60L, ZCCHC14, TSPOAP1, SNORD58B, YAF2, MCMBP, TFCP2L1, TXNDC11,
PRKCSH, ITSN1, CIAO1, RLN1, GXYLT2, KCND2, SMO, CXCR2, MED11, RALBP1, LYSMD2, PSMG3, ZNF230, NAA80, RANGRF, SLC31A2, CCNG2, DNAH8, PHF24, SPATA7, PCDHB18P, NCS1, SYT12, MIR4453HG, SEMA7A,
LINC00051, ZNF662, CD34, GOSR2, LOC100288842, SRP54, TAMALIN, KLK13, AHI1-DT, RAD51, GUSBP2, BTN2A3P, CALCB, MYO15B, LETMD1, ZNF142, DICER1-AS1, OXGR1, MRPS2, FGF5, LOC100288846, MIR4645, PCDHB17P, TMCO1, ATG10,
DLK2, ENY2, LOC654342, LNPK, FIGLA, ACAD8, RPL32P3, TNFAIP3, SLC30A9, BIRC3, CHMP4A, AARSD1, AP1M1, ALK, HEATR5A, TMEM167B, SLC31A1, MOB4, CCDC28A, AKTIP, CFAP221, SEC14L4, MRPS15, CEP126, PARK7,
CHUK, TRAPPC11, IFT20, PYCR2, CDR2, NMU, ZNF783, SPSB4, SNORD65, PRDX6, UFSP2, CLPSL2, CKM, GAREM1, RASD2, DPY30, AOPEP, EEF2KMT, SMIM19, ARFRP1, MRPS27, DHRS7B, ALG14, UACA, DCAF10,
HDAC8, ZC3HAV1L, H2BC5, KAT6B, MIR3150B, RINL, OTUB2, RAVER1, TIMP4, MIR4754, CAPZA1, RNF157, PEX1, METTL26, NCOA2, SMYD4, ZNF322, GOSR1, LOC339803, PTPRD, GJB2, PSMA7, DCAF4, POLR2J3, LIN7C,
NIPSNAP2, CNTNAP5, REEP4, TRIM45, SLC25A20, SRFBP1, SNORD45A, DPY19L2P4, UTP6, ZNF767P, LOC100506083, SAP130, URB1, BEST1, YIPF1, PRPF38B, BFAR, PM20D1, POLA2, ZC3H6, LOC100271832, FZD10, VPS26B, KGD4, BLOC1S6,
DNAAF8, SMARCD1, GPR143, ST20-MTHFS, SDR39U1, RBBP7, PIK3AP1, SLC51A, PRDX4, RWDD1, SPIN3, TTBK1, FKTN, CCDC174, PHKB, IDH3A, PRSS12, CAMK2N2, C14orf119, GLMP, MAP4, CAPN5, KCNJ3, SST, RELA,
ISM2, ZNF43, PWWP2B, CFAP410, UBXN8, CYB561, PON1, PYGO1, DMRT1, BBS9, ABCA7, SEPSECS, PHETA1, MXD4, FIBIN, SLIT1, ADAM11, PELO, CC2D2B, POPDC1, EEF1D, CHST14, STX12, CACNA1D, PTDSS1,
APOB, KCND1, FOXI2, EDEM2, VAV3, SFT2D1, BTN3A2, HERC3, NEFH, TRIM37, ZNF22-AS1, RNF138P1, EMBP1, OR2L13, DNAAF10, STK36, POC5, MBOAT7, EPHA3, PRDM2, GSTT2B, UTP14A, TBR1, LINC00339, BRAP,
ZMYND10, MON1B, RNF212, UGDH, ATG12, TLCD4-RWDD3, PRMT9, SIRT5, FAH, AK8, ST8SIA2, LOC389705, SCFD1, PRXL2C, PNPLA4, SLC27A1, ZNF879, FBXO46, PSRC1, WDR93, DEF8, LYPD6, TRIM21, ZNF473CR, OLFML2A,
RPS5, RTN1, POLR3D, PLK4, HNRNPKP3, TUT4, TTC14, FKBP11, ATRIP, ABCD2, MT2A, COQ4, BLM, CHRD, TRAPPC13, ZMYND15, RXYLT1, ABHD14A, EMC10, AAR2, HCRTR1, YTHDF1, GUCY2EP, CAB39L, IFT81,
TCP11, SLC34A2, MRPL1, HRH1, GOLGA2, GMPPB, POLL, F13A1, CDK11B, ITGB3, ENKD1, CDKN1B, RABL2B, FRMD6-AS1, GNAO1-AS1, CABP1, C1D, KIAA1586, DLEU7, TRIM54, FREM3, CFAP69, PAK5, SEC24A, LOC100289230,
MAPK3, CNOT7, EFNA5, ATP8A1, DDX50, DDX47, CD52, MANEAL, MITD1, THEM6, FHIP1A, POLD1, ZYG11B, FAM120B, SPCS1, RPS6KA3, PTGR1, RAB28, DARS1, OAS1, FMC1, ST3GAL1, DDX31, SLC16A2, WDFY3,
PTCHD4, GGT7, MYO5A, HELZ2, COL11A1, ING2, PNPT1, MTRR, SPOCD1, MTRF1, ZNF83, CLSTN2, EIF3F, CPEB1, ZNF286B, BUD13, CHD7, CCDC167, JUNB, NWD2, SPIN2A, VWA3A, RAD9A, IRAK3, KAT5,
MELTF-AS1, PARPBP, TEKTIP1, MUC15, PHOSPHO2, IFT74, ACTR2, GPR75, BMPR1A, ZNF547, EMC7, KBTBD2, BORCS7-ASMT, SERTAD2, CPAMD8, ADRA2C, ADCY5, CHD6, PPP6R2, POLR2F, TRPV6, PLBD2, ACOXL, CHST6, PFDN1,
CREB5, GOLGA1, TEN1, DTWD2, ZNF160, EDF1, SCN3B, MRPL58, HUS1, SNRPD2, DEPDC5, GOLT1A, SLC6A3, RBM7, PPP1R14C, CXCL1, LCTL, NDUFAF1, PROP1, TRIM2, C16orf86, WDR49, EPO, PLEKHG5, STON1-GTF2A1L,
RAB11FIP2, KTN1-AS1, EXOC3-AS1, ZNF502, HYKK, SEC22A, METAP2, LRTM2, TUBG1, PGD, SEC61G, DHX38, ZNF271P, MOAP1, ZMAT5, SHOX2, ASF1B, LRRC8C-DT, DHDH, SPAG9, DUSP6, VPS37C, HSDL1, PIR, ZNRF2P1,
CCDC124, PRR18, HMBOX1, IFT56, MRE11, CPZ, PAIP2B, GPM6A, NSA2, MANEA, MBOAT2, WASHC2C, ZNF577, PLEKHA8, TSSK3, COL4A4, DTNBP1, ZNF235, TMEM208, TMEM132D, AFG3L1P, UPF3A, JPT2, STEAP1, TMEM167A,
ARPC1B, DIPK1C, GNL3L, CBX6, MARK1, RNF121, TIMM17A, GMNC, FAM149B1, FAM217A, DOK4, SHC4, UQCRC1, CDC23, PFKM, LOC100190940, GMIP, DROSHA, ZNF37A, LRRC23, GNPDA2, MCOLN1, GK, TIGD5, ENGASE,
CEP83, TIGD1, KCNG3, NHLRC1, MACROD1, FAM135B, SNRPF, NHEJ1, ZCCHC9, ITGA5, MAT1A, LDAF1, LINC00475, DDIAS, PLIN5, MROH8, GJB5, MIR203A, ZNF528, TRAM1L1, PGBD4, SUGP1, DPYD, TLE6, MPP3,
INTS15, HOXD8, CETN3, TMEM184B, ETV5, C11orf52, CLTCL1, ICE2, VAMP3, C11orf24, PAQR4, RAD21L1, ZNF385B, AGTR1, UQCR10, AREL1, NECAB1, INTS13, GPX7, NEXN, AHCY, VPS9D1, ZNF561, CLIP1, CA13,
MAP3K1, TUBGCP5, EXOC5, AKAP8L, MICAL1, ABCB7, ZNF229, VRK3, PRKACA, SNAI3, NEO1, FAM222A, STK40, RAMP1, VPS4A, PRTFDC1, EHD1, ZNF25, IDO2, OGG1, FBXO45, GORASP1, PRMT2, PARS2, BCS1L,
DYNLRB2, PCLO, GRIK1, CHIC1, CAPN6, DNAH5, TRAF6, THAP4, NME6, CAB39, NEURL2, NEU4, NIPSNAP3A, VENTX, HBP1, DCBLD2, POLH, RNMT, PSMA4, KLF11, EIF3D, PENK, RIMKLA, RASSF9, LOC100288181,
ELOB, CHRNA4, TVP23C-CDRT4, MPND, SLC13A5, MCM4, DCAF6, CHST9, LMBR1, TMEM272, TMEM68, TTC5, ENPP5, UPK1B, TSLIG3B, ERVV-2, EAF2, NKD1, NUP210L, RORB, FAM50B, MOSMO, PFDN2, PRRG3, CLTRN,
SCGB3A1, NUDT7, IL6ST, ABCC6, TGS1, CENPL, EAF1, PFDN5, APAF1, DYM, ARPC4, STAT2, CCDC51, PCDHA4, PLPPR5, BOK-AS1, KCNK5, NAPEPLD, SV2C, PLCB4, ZCCHC4, PKP1, CRYGD, FSTL5, RAP2C,
TM6SF2, PEAR1, RHBDF1, CAMTA2, LUZP2, TMEM127, CD300LG, PTS, CTSL, CENPH, HTR7P1, NUBP2, DOC2GP, PDCL3, BANK1, TMEM82, PLXDC2, KNCN, BEND6, RTF1, CCDC93, CCDC102A, ZNF548, SLC35F4, EYA1,
MYRIP, DMWD, BLTP2, TNFAIP1, TIMMDC1, TNFRSF11B, ARSD, GCLC, UTP4, TSACC, RNF126, RDM1, PRRT4, ALDH3A2, KCNIP3, MEGF6, LRRC46, PGPEP1, UBFD1, NUCB2, IFI35, NCAPD3, CCDC82, COMMD1, LOC644554,
MID1, EFCC1, DDX12P, PTGS2, CEP63, HARS1, SEL1L, STX8, CEP135, EXOC3, PIGC, SPATA33, ANAPC15, MAPK8IP3, TTC4, CHAD, MSRB1, DNAJC5, FBXO40, RGMA, MIR1181, RGS22, ZNF165, FOXN2, SLC49A3,
FYRD1, DACH2, RNF139, KIF27, FAM216A, ERCC4, EPHA6, NOP10, STYXL2, C8orf48, EIF3G, AP5S1, TTC7A, RLN2, MIGA1, PALD1, HSPB6, PNPLA6, CIART, RAB4B-EGLN2, NIPSNAP3B, SLC35F1, CDK16, NUDT5, RSPH14,
BPNT1, NOA1, FCHO1, SLC2A4, MIR320A, ADK, THAP8, DUT, LAYN, DGCR5, CTSB, NOL4, DDX49, SPTAN1, INSR, LOC647323, DAZAP2, NRSN1, MRPS12, PLIN2, HYAL3, SEPTIN10, ZC2HC1A, TMEM232, NRGN,
INVS, STOML2, FUNDC2, MKI67, OVOL2, RPA2, TBCC, SLC30A4, ACCS, SHTN1, ZNF225, TM2D3, LOC728323, SLC6A17, PLEKHM3, STX1B, DGCR2, ZHX1-C8orf76, LOC728392, GAPVD1, CYP1A1, AEBP1, TEX264, SPRYD7, PET100,
PLEK2, PHOX2B, GSTM1, GPATCH3, C2orf80, ACTR8, MTUS1, CLDN19, CD47, FLJ39080, NTRK3, TNFSF12-TNFSF13, FAM161A, EOGT, PARP14, TGFB1I1, ARRDC1, TIGAR, LOC344967, BCAS2, TRANK1, TAPBPL, ENDOD1, MCRS1, MED18,
BTF3, MOV10, ZNF544, MDGA2, UTP20, ARFIP2, UROD, PEX11A, LOC643201, ITGB8, MFSD1, GTF2H3, ADAMTS20, PARP9, STIL, SEH1L, ULK2, PHKA1, BMAL1, PTPRR, ELMOD2, LOC100128398, FBXO22, UVRAG, ACVRL1,
ECRG4, AKAP9, TNFAIP8, HBM, RPL23AP82, DNPH1, SALL1, ZNF75A, DDX51, MPI, ANTXR1, CFAP57, TECPR1, KIAA0319, CTU1, RAB5C, COQ9, ARMC7, SPOPL, SFMBT1, CACNG4, B4GALNT4, PITHD1, UQCR11, ABHD1,
CARINH, YIPF2, CMYA5, RRN3, SNRPN, FBXL17, VPS11, PJA2, TONSL, LOC728084, NUDT21, CYFIP1, KIN, EIF3J, ZMPSTE24, STRIP2, ATG16L2, FAM201A, FBXL21P, LOC286059, ZNF850, ACAD9, TTK, PCED1A, TNK2,
SFRP5, ZNF10, ABHD18, PTGES, ADRA1A, FANCE, KIF20B, CHTF8, TTC13, PDE8B, LGALS3BP, MIR196A1, P2RY6, CASC3, CA5B, DERL2, FLII, DNPEP, MAFB, TULP3, ANKRD13B, EIF2B4, SIK1, SLCO2A1, ADAT3,
RO60, TOP6BL, EIF2S1, ANKRD34B, SLC43A2, CAP2, ZFP69, CORO2B, SAV1, PLAC9, FMO5, GNPDA1, SLC35D4, ALG2, NUP210, MIR1292, DYNC2H1, DNAH7, ZNF597, JPH2, HABP4, HPD, NUP107, CEBPA, MRPL30,
AMPD3, KLF14, DKK3, TUFM, DDX59, PEX12, FAM167A, HSCB, C5orf22, SPHK1, RTL5, NEK10, LRR1, LYSET, ZNF7, CCDC137, STN1, UTS2B, KRT10-AS1, CAT, ADAMTS6, EDIL3, EPHX2, MTCL1, CALU,
MRPL50, IFT54, TBPL2, VPS28, POP4, COX4I1, SLC11A2, MIS18A, PDZD7, HS3ST2, TSPAN15, XIAP, TEFM, TOP3B, DRC11, PUS1, DDX60, ASAP2, SLC25A25, ATAD3A, MED16, ZNF667, LOC729966, ZNF445, LOC150776,
CACNG3, SPIN2B, PRRT1, MRPS14, GNMT, HNRNPUL2-BSCL2, XPA, IRAK1BP1, SSTR4, THOC5, PACSIN2, ARNT2, LTV1, GPBAR1, ESPN, NUDT16, CENPBD1P, MIR4479, PWP1, STARD9, LONRF1, DOCK8-AS1, C4orf36, HLA-L, PRKAB1,
COX6A2, PSMB2, WFDC10A, BHMT, CPQ, TAF9, ECE1, TTLL1, PRR19, CYB5D2, FLYWCH2, ERLIN1, ZNF658, SCIN, SLC30A3, BLTP3B, ALKBH3, CAPN13, MAP4K2, COL24A1, ITIH5, CCDC66, PGCKA1, CDK5RAP1, RARS2,
ERMARD, POMT2, CERKL, ZNF467, LOC728554, LOC100506368, DNAH9, H2AC2P, ERP29, MFSD2B, PPP1R21, SNHG15, TWIST2, LYRM2, CCDC68, ATP6AP2, SULT1C4, KIF3A, TMPRSS11E, ZNF285, MICU2, EFNA1, CARMIL2, GLS2, GTF3C1,
CEP72, DRAP1, RAB1A, ORAI3, EGFL6, WFDC2, ZBED5, DDOST, TMEM245, HSDL2, OSBPL2, ITGA8, PLPP7, DAND5, FANCD2, CAPS2, BBS7, MAPKAPK5-AS1, TXNL4A, TMEM129, FKRP, TTBK2, LINC00240, STAG3L4, LINC00518,
ASPHD2, ZDHHC14, HCK, DDX42, ACOT1, MTERF4, CTDP1, CSNK1G1, TBC1D9, TELO2, DNER, FARS2, CMKLR1, LOC728024, MRPL19, SLC7A5P1, AASDH, H4C15, RCBTB1, BIK, SUCLG2, ACP7, TBC1D22A, LSS, ACTR3C,
PPP1R3D, BTBD10, SKAP1, TNS1, SLC25A29, CHAF1B, PEX26, HS1BP3, ACBD3, NBR1, KCNC3, CFAP74, ZBTB16, PRKAA2, P3H4, ACVR1, H2BC26, MIR4687, DOCK5, H4C16, ISY1-RAB43, CASP8, GPR6, PTMS, PHOSPHO2-KLHL23,
ROMO1, PPP2R5E, C1QTNF2, REEP2, GNGT2, MATCAP1, GDAP1, MPHOSPH8, ODR4, KCNJ11, ABCA3, LAMB1, TMEM50B, CCDC180, CENPQ, ANKH, ZNF287, SETDB2, CUL9, BAIAP3, GPR39, MIX23, ACRBP, LDAH, TRIM62,
PIGX, EPSTI1, RNF103-CHMP3, MAU2, LINC00261, RILPL2, PPP1R16B, SSBP3, LOC283194, KCNH6, C3orf62, TSPAN6, CDK8, FTO, APH1B, HGF, TMEM100, TAF4, PCDHA12, TMSB10, C11orf65, FIG4, SARS2, COA3, TACSTD2,
SMIM10, EIF1AY, HSPA12B, TGFA, MRPS11, TANGO6, RNF32-DT, CD58, FABP7, PHF5A, ZNF141, TRIM4, L3MBTL1, MDK, MYL12A, GSTA4, CCDC138, RPAIN, TCF7, GPATCH2, SRSF11, RPP30, TRABD, ZSWIM6, PMVK,
TSC1, KTN1, COL4A6, POLR2J4, ILF2, COL6A5, QRSL1, TMEM213, ZNF578, FBXO32, KCTD20, MTHFS, LOC100131347, TATDN1, ORMDL1, LINC00612, NEURL1, CMC2, SLC66A3, LOC400940, IRF6, LRRC38, PRPSAP1, ZBED3, DYRK3,
HSPB2, MTSS1, HDAC6, LOC644838, UVSSA, SLC24A3, EPB41L4A, SLC7A6OS, NMBR, GHDC, RUVBL1, OLMALINC, ARAP2, ANKS3, STAU2, MOCS3, ETV3, AP2A1, SH2B1, GPR173, MOB3A, MACO1, RPP25, ZFP41, MAOB,
UBAC2-AS1, GTF2E1, CELF3, EXD2, FASTKD4, RPL39L, PLEKHA2, HDAC3, AMZ2P1, CDYL2, FBLIM1, TP53, MTBP, CCDC60, DRD5, MARCKS, REV3L, ST3GAL3, PER2, ABHD14B, INPP4B, ZNF232, SAMD1, RFX7, COA6,
MIR181B2, NEMF, PROM2, PGLS, MIR3936HG, UBASH3B, IQCB1, APOE, SF3B2, LHFPL1, DCAKD, DIP2C, METTL13, SEZ6L, ESYT3, MIR184, ADAM8, MLLT3, CCDC87, ZNF576, NKRF, SLC22A4, C12orf56, VKORC1L1, CUTC,
DSN1, MYOF, SORT1, PLD3, AUTS2, BCL11A, PDIK1L, TRPC5, LOC283335, KSR2, ERCC6L2-AS1, MLH3, ZBTB21, BAD, KCNQ3, UAP1, SMARCD3, CENPU, FAHD2B, DNAJC12, PRR15L, CDC37, TMEM41A, EPG5, PAF1,
UBE2W, NRROS, ABCA17P, CCDC7, MYBBP1A, TRIP13, TTC23L, LENG8, KLK7, MET, HNRNPA1L2, MED12, AXDND1, GIN1, ZNF274, GPAT3, HTRA3, TMEM160, NPHS2, ANKRD26, MCHR2, IL18, DPYSL5, TUBE1, MRPS7,
DHRS4L1, CDT1, MEF2B, NOL7, IFT57, GNG11, KBTBD4, GRAMD2A, RRP9, SYNDIG1, NT5M, ADAMTS15, COXFA4, NRIP1, TMEM147, RUNDC1, DRC7, MCTP1, PTPN5, MIR3960, NT5C, SNORD46, LRCH1, LRRIQ1, HMGCLL1,
SASS6, KIF13B, FAM174A, SLC4A3, SCARA3, HS3ST1, TMEM161B, MIR574, SLC25A48, ZNF582, IL10RA
